Organism: Homo sapiens
Source: Harmonizome dataset DISEASES Text-mining Gene-Disease Association Evidence Scores
Set type: disease
Association: gene-disease associations from automated text-mining of biomedical literature
Measurement: association by text-mining

Genes (20):
- PER2 (period circadian regulator 2)
- CLOCK (clock circadian regulator)
- PAIP2 (poly(A) binding protein interacting protein 2)
- GPR50 (G protein-coupled receptor 50)
- RBM4 (RNA binding motif protein 4)
- CSNK1D (casein kinase 1 delta)
- CSN1S1 (casein alpha s1)
- PER3 (period circadian regulator 3)
- HCRT (hypocretin neuropeptide precursor)
- TIMELESS (timeless circadian regulator)
- DAOA (D-amino acid oxidase activator)
- TPH2 (tryptophan hydroxylase 2)
- BTG2 (BTG anti-proliferation factor 2)
- CSNK2A1 (casein kinase 2 alpha 1)
- KRT16 (keratin 16)
- CHKA (choline kinase alpha)
- EP300 (EP300 lysine acetyltransferase)
- PTPA (protein phosphatase 2 phosphatase activator)
- MECP2 (methyl-CpG binding protein 2)
- NR3C1 (nuclear receptor subfamily 3 group C member 1)

Gene list: advanced sleep phase syndrome
A sleep disorder that involves an altered circadian rhythm resulting in falling asleep in early evening and awaking very early in the morning. (Human Disease Ontology, DOID_0050628)
